# GOBP_DENDRITIC_CELL_APOPTOTIC_PROCESS

Organism: Homo sapiens
Source: MSigDB 2026.2.Hs, GO biological process

dendritic cell apoptotic process

Members (10):
AXL, CCL19, CCL21, CCR7, CXCL12, GAS6, LGALS9, LILRB1, LYN, RAPGEF2

Exact source: GO:0097048
